Gene set: cytoplasmic u snrnp body
Species: Homo sapiens
Database: Harmonizome dataset COMPARTMENTS Text-mining Protein Localization Evidence Scores
Description: A ribonucleoprotein complex that can be visualized as a focus in the cytoplasm, and contains uridine-rich small nuclear ribonucleoproteins (U snRNPs) and essential snRNP assembly factors. These U bodies are invariably found in association with P bodies. (Gene Ontology, GO_0071254)
Set type: cellular component
Association: protein-cellular component associations from automated text-mining of biomedical literature
Measurement: association by text-mining

Genes (8):
- DDX20 (DEAD-box helicase 20)
- SMN2 (survival of motor neuron 2, centromeric)
- GEMIN5 (gem nuclear organelle associated protein 5)
- SMN1 (survival of motor neuron 1, telomeric)
- PIGA (phosphatidylinositol glycan anchor biosynthesis class A)
- HPRT1 (hypoxanthine phosphoribosyltransferase 1)
- ACE (angiotensin I converting enzyme)
- PTH (parathyroid hormone)
